MP_DECREASED_CREATININE_CLEARANCE
Mus musculus, MSigDB 2026.2.Mm, Mammalian Phenotype Ontology

decreased rate of the process in which creatine is removed from the blood via renal filtration and its constituent parts degraded

Exact source: MP:0005558

Members (18):
Hp Adcy6 Vav2 Tnfaip2 Vav3 Arhgdia Col4a4 Agt Adm Braf Agxt Slc4a1 Umod Lin7c Aprt Hnf1a Pik3c2a Asl
